Organism: Homo sapiens
Source: TransmiR v3, ChIP-seq

Level 1: binding at a predicted promoter (504):
hsa-let-7a-1, hsa-let-7a-2, hsa-let-7c, hsa-let-7d, hsa-let-7f-1, hsa-let-7f-2, hsa-mir-1-1, hsa-mir-100, hsa-mir-101-1, hsa-mir-10392, hsa-mir-10393, hsa-mir-10394, hsa-mir-10395, hsa-mir-10396a, hsa-mir-10396b, hsa-mir-10397, hsa-mir-10398, hsa-mir-10399, hsa-mir-10400, hsa-mir-10401, hsa-mir-10522, hsa-mir-10523, hsa-mir-10525, hsa-mir-10526, hsa-mir-10527,
hsa-mir-106b, hsa-mir-10a, hsa-mir-11400, hsa-mir-11401, hsa-mir-1181, hsa-mir-1182, hsa-mir-1184-1, hsa-mir-1184-2, hsa-mir-1184-3, hsa-mir-1199, hsa-mir-1202, hsa-mir-1205, hsa-mir-1206, hsa-mir-1207, hsa-mir-1208, hsa-mir-12113, hsa-mir-12115, hsa-mir-12118, hsa-mir-12119, hsa-mir-12122, hsa-mir-12124, hsa-mir-12125, hsa-mir-12127, hsa-mir-12128, hsa-mir-12129,
hsa-mir-12130, hsa-mir-12131, hsa-mir-12135, hsa-mir-12136, hsa-mir-1225, hsa-mir-1227, hsa-mir-1228, hsa-mir-1233-1, hsa-mir-1234, hsa-mir-1237, hsa-mir-1243, hsa-mir-1244-2, hsa-mir-1247, hsa-mir-1252, hsa-mir-125b-1, hsa-mir-125b-2, hsa-mir-126, hsa-mir-1260b, hsa-mir-1264, hsa-mir-1270, hsa-mir-1271, hsa-mir-128-2, hsa-mir-1283-1, hsa-mir-1285-2, hsa-mir-129-1,
hsa-mir-129-2, hsa-mir-1298, hsa-mir-1302-10, hsa-mir-1302-2, hsa-mir-1302-3, hsa-mir-1302-9, hsa-mir-1305, hsa-mir-130a, hsa-mir-130b, hsa-mir-1323, hsa-mir-133a-2, hsa-mir-135b, hsa-mir-137, hsa-mir-144, hsa-mir-1468, hsa-mir-146b, hsa-mir-151a, hsa-mir-151b, hsa-mir-152, hsa-mir-153-1, hsa-mir-153-2, hsa-mir-1538, hsa-mir-181a-2, hsa-mir-181b-2, hsa-mir-182,
hsa-mir-183, hsa-mir-1843, hsa-mir-185, hsa-mir-190a, hsa-mir-190b, hsa-mir-1911, hsa-mir-1912, hsa-mir-1915, hsa-mir-192, hsa-mir-194-2, hsa-mir-195, hsa-mir-196a-1, hsa-mir-197, hsa-mir-1972-1, hsa-mir-1972-2, hsa-mir-199a-1, hsa-mir-204, hsa-mir-2115, hsa-mir-219a-1, hsa-mir-2276, hsa-mir-2392, hsa-mir-23a, hsa-mir-23b, hsa-mir-24-1, hsa-mir-24-2,
hsa-mir-2467, hsa-mir-25, hsa-mir-2682, hsa-mir-26a-1, hsa-mir-27a, hsa-mir-27b, hsa-mir-28, hsa-mir-2861, hsa-mir-301b, hsa-mir-3064, hsa-mir-3117, hsa-mir-3122, hsa-mir-3124, hsa-mir-3132, hsa-mir-3136, hsa-mir-3143, hsa-mir-3145, hsa-mir-3150b, hsa-mir-3155a, hsa-mir-3155b, hsa-mir-3158-2, hsa-mir-3159, hsa-mir-3164, hsa-mir-3166, hsa-mir-3174,
hsa-mir-3179-2, hsa-mir-3179-3, hsa-mir-3180-1, hsa-mir-3180-2, hsa-mir-3180-3, hsa-mir-3180-4, hsa-mir-3180-5, hsa-mir-3183, hsa-mir-3188, hsa-mir-3197, hsa-mir-3200, hsa-mir-3202-1, hsa-mir-3202-2, hsa-mir-320b-1, hsa-mir-320e, hsa-mir-330, hsa-mir-335, hsa-mir-3529, hsa-mir-3609, hsa-mir-3648-1, hsa-mir-3648-2, hsa-mir-3649, hsa-mir-3650, hsa-mir-3657, hsa-mir-3661,
hsa-mir-3663, hsa-mir-3665, hsa-mir-3671, hsa-mir-3675, hsa-mir-3677, hsa-mir-3689a, hsa-mir-3689b, hsa-mir-3689c, hsa-mir-3689d-1, hsa-mir-3689d-2, hsa-mir-3689e, hsa-mir-3689f, hsa-mir-3714, hsa-mir-371b, hsa-mir-378h, hsa-mir-378i, hsa-mir-3908, hsa-mir-3913-1, hsa-mir-3913-2, hsa-mir-3914-1, hsa-mir-3919, hsa-mir-3921, hsa-mir-3928, hsa-mir-3940, hsa-mir-3944,
hsa-mir-3960, hsa-mir-3975, hsa-mir-3977, hsa-mir-3978, hsa-mir-4256, hsa-mir-4257, hsa-mir-4273, hsa-mir-4285, hsa-mir-4289, hsa-mir-4296, hsa-mir-4304, hsa-mir-4308, hsa-mir-4310, hsa-mir-4316, hsa-mir-4317, hsa-mir-4421, hsa-mir-4425, hsa-mir-4426, hsa-mir-4437, hsa-mir-4439, hsa-mir-4440, hsa-mir-4441, hsa-mir-4442, hsa-mir-4444-1, hsa-mir-4454,
hsa-mir-4457, hsa-mir-4460, hsa-mir-4464, hsa-mir-4466, hsa-mir-4469, hsa-mir-4471, hsa-mir-4472-2, hsa-mir-4473, hsa-mir-4474, hsa-mir-4477a, hsa-mir-4477b, hsa-mir-448, hsa-mir-4481, hsa-mir-4484, hsa-mir-4486, hsa-mir-4488, hsa-mir-4489, hsa-mir-4492, hsa-mir-4494, hsa-mir-4496, hsa-mir-4506, hsa-mir-4508, hsa-mir-4513, hsa-mir-4514, hsa-mir-4516,
hsa-mir-4517, hsa-mir-451a, hsa-mir-4520-2, hsa-mir-4521, hsa-mir-4522, hsa-mir-4530, hsa-mir-4531, hsa-mir-4536-1, hsa-mir-4536-2, hsa-mir-4632, hsa-mir-4635, hsa-mir-4638, hsa-mir-4645, hsa-mir-4656, hsa-mir-4659a, hsa-mir-4659b, hsa-mir-4660, hsa-mir-4661, hsa-mir-4664, hsa-mir-4665, hsa-mir-4666a, hsa-mir-4672, hsa-mir-4674, hsa-mir-4678, hsa-mir-4680,
hsa-mir-4681, hsa-mir-4687, hsa-mir-4697, hsa-mir-4703, hsa-mir-4706, hsa-mir-4710, hsa-mir-4711, hsa-mir-4712, hsa-mir-4715, hsa-mir-4716, hsa-mir-4718, hsa-mir-4722, hsa-mir-4728, hsa-mir-4729, hsa-mir-4731, hsa-mir-4732, hsa-mir-4733, hsa-mir-4734, hsa-mir-4736, hsa-mir-4737, hsa-mir-4745, hsa-mir-4746, hsa-mir-4747, hsa-mir-4748, hsa-mir-4751,
hsa-mir-4753, hsa-mir-4754, hsa-mir-4755, hsa-mir-4758, hsa-mir-4767, hsa-mir-4768, hsa-mir-4771-2, hsa-mir-4778, hsa-mir-4785, hsa-mir-4793, hsa-mir-4794, hsa-mir-4795, hsa-mir-4796, hsa-mir-4800, hsa-mir-4802, hsa-mir-492, hsa-mir-497, hsa-mir-498, hsa-mir-5002, hsa-mir-5004, hsa-mir-5010, hsa-mir-504, hsa-mir-5047, hsa-mir-5087, hsa-mir-5088,
hsa-mir-5093, hsa-mir-512-1, hsa-mir-512-2, hsa-mir-514a-1, hsa-mir-514a-2, hsa-mir-515-1, hsa-mir-515-2, hsa-mir-5188, hsa-mir-518b, hsa-mir-518f, hsa-mir-519c, hsa-mir-519e, hsa-mir-520a, hsa-mir-520b, hsa-mir-520c, hsa-mir-520e, hsa-mir-520f, hsa-mir-523, hsa-mir-525, hsa-mir-526a-1, hsa-mir-526b, hsa-mir-548at, hsa-mir-548au, hsa-mir-548ax, hsa-mir-548d-2,
hsa-mir-548f-2, hsa-mir-548f-3, hsa-mir-548h-2, hsa-mir-548j, hsa-mir-548l, hsa-mir-548o, hsa-mir-548t, hsa-mir-548u, hsa-mir-548z, hsa-mir-550b-1, hsa-mir-551a, hsa-mir-5582, hsa-mir-561, hsa-mir-564, hsa-mir-568, hsa-mir-5684, hsa-mir-5690, hsa-mir-5692a-2, hsa-mir-5692c-2, hsa-mir-5693, hsa-mir-5696, hsa-mir-5698, hsa-mir-5703, hsa-mir-5704, hsa-mir-5708,
hsa-mir-571, hsa-mir-572, hsa-mir-5787, hsa-mir-584, hsa-mir-592, hsa-mir-595, hsa-mir-598, hsa-mir-604, hsa-mir-606, hsa-mir-6073, hsa-mir-6077, hsa-mir-6080, hsa-mir-6081, hsa-mir-6083, hsa-mir-6089-1, hsa-mir-6090, hsa-mir-6127, hsa-mir-6129, hsa-mir-6131, hsa-mir-6132, hsa-mir-615, hsa-mir-616, hsa-mir-617, hsa-mir-618, hsa-mir-623,
hsa-mir-626, hsa-mir-633, hsa-mir-638, hsa-mir-639, hsa-mir-650, hsa-mir-6500, hsa-mir-6505, hsa-mir-651, hsa-mir-6511a-2, hsa-mir-6511b-2, hsa-mir-652, hsa-mir-6529, hsa-mir-659, hsa-mir-661, hsa-mir-663a, hsa-mir-670, hsa-mir-6716, hsa-mir-6721, hsa-mir-6722, hsa-mir-6724-1, hsa-mir-6724-2, hsa-mir-6724-3, hsa-mir-6724-4, hsa-mir-6730, hsa-mir-6742,
hsa-mir-6755, hsa-mir-6756, hsa-mir-6757, hsa-mir-6764, hsa-mir-6769a, hsa-mir-6769b, hsa-mir-6770-2, hsa-mir-6773, hsa-mir-6784, hsa-mir-6787, hsa-mir-6788, hsa-mir-6789, hsa-mir-6791, hsa-mir-6793, hsa-mir-6796, hsa-mir-6798, hsa-mir-6799, hsa-mir-6813, hsa-mir-6815, hsa-mir-6819, hsa-mir-6823, hsa-mir-6829, hsa-mir-6835, hsa-mir-6837, hsa-mir-6839,
hsa-mir-6842, hsa-mir-6845, hsa-mir-6857, hsa-mir-6859-2, hsa-mir-6863, hsa-mir-6880, hsa-mir-6883, hsa-mir-6886, hsa-mir-6893, hsa-mir-7-1, hsa-mir-7-3, hsa-mir-7109, hsa-mir-7114, hsa-mir-7151, hsa-mir-7155, hsa-mir-7156, hsa-mir-7159, hsa-mir-759, hsa-mir-760, hsa-mir-764, hsa-mir-7846, hsa-mir-7849, hsa-mir-7850, hsa-mir-7852, hsa-mir-7973-2,
hsa-mir-7977, hsa-mir-8053, hsa-mir-8055, hsa-mir-8065, hsa-mir-8075, hsa-mir-8076, hsa-mir-8078, hsa-mir-8082, hsa-mir-8089, hsa-mir-874, hsa-mir-9-2, hsa-mir-9-3, hsa-mir-922, hsa-mir-92b, hsa-mir-93, hsa-mir-938, hsa-mir-940, hsa-mir-941-1, hsa-mir-941-2, hsa-mir-941-3, hsa-mir-941-4, hsa-mir-941-5, hsa-mir-96, hsa-mir-98, hsa-mir-9898,
hsa-mir-9900, hsa-mir-9903, hsa-mir-9986, hsa-mir-99a

Level 2: binding at a promoter supported by high-throughput data (571):
hsa-mir-1286, hsa-mir-1244-3, hsa-mir-3153, hsa-mir-3130-2, hsa-mir-4504, hsa-mir-558, hsa-mir-6726, hsa-mir-6797, hsa-mir-6512, hsa-mir-548v, hsa-mir-3910-2, hsa-mir-3941, hsa-mir-3613, hsa-mir-3173, hsa-mir-629, hsa-mir-3652, hsa-mir-939, hsa-mir-3137, hsa-mir-7848, hsa-mir-23c, hsa-mir-499a, hsa-mir-6876, hsa-mir-1301, hsa-mir-8485, hsa-mir-3662,
hsa-mir-1909, hsa-mir-4434, hsa-mir-3146, hsa-mir-4642, hsa-mir-4467, hsa-mir-6770-1, hsa-mir-576, hsa-mir-3658, hsa-mir-4270, hsa-mir-1304, hsa-mir-374b, hsa-mir-425, hsa-mir-1303, hsa-mir-6735, hsa-mir-4445, hsa-mir-4723, hsa-mir-6836, hsa-mir-4671, hsa-mir-1236, hsa-mir-4657, hsa-mir-4781, hsa-mir-4448, hsa-mir-4724, hsa-mir-19a, hsa-mir-761,
hsa-mir-6750, hsa-mir-578, hsa-mir-586, hsa-mir-191, hsa-mir-1273h, hsa-mir-548am, hsa-mir-601, hsa-mir-8072, hsa-mir-1255a, hsa-mir-361, hsa-mir-542, hsa-mir-4646, hsa-mir-1307, hsa-mir-6824, hsa-mir-3614, hsa-mir-671, hsa-mir-4655, hsa-mir-877, hsa-mir-320b-2, hsa-mir-2909, hsa-mir-582, hsa-mir-3128, hsa-mir-550a-1, hsa-mir-6770-3, hsa-mir-550b-2,
hsa-mir-6822, hsa-mir-544b, hsa-mir-577, hsa-mir-449a, hsa-mir-4637, hsa-mir-6780a, hsa-mir-7110, hsa-mir-3125, hsa-mir-6862-1, hsa-mir-548c, hsa-mir-5190, hsa-mir-627, hsa-mir-3692, hsa-mir-593, hsa-mir-4730, hsa-mir-4744, hsa-mir-5187, hsa-mir-378e, hsa-mir-636, hsa-mir-6879, hsa-mir-3942, hsa-mir-6884, hsa-mir-548aw, hsa-mir-4295, hsa-mir-548o-2,
hsa-mir-1293, hsa-mir-3610, hsa-mir-1226, hsa-mir-3193, hsa-mir-4453, hsa-mir-5588, hsa-mir-664a, hsa-mir-194-1, hsa-mir-4647, hsa-mir-6786, hsa-mir-6877, hsa-mir-5586, hsa-mir-4520-1, hsa-mir-6741, hsa-mir-6763, hsa-mir-193a, hsa-mir-6838, hsa-mir-562, hsa-mir-4458, hsa-mir-548n, hsa-mir-1284, hsa-mir-873, hsa-mir-501, hsa-mir-630, hsa-mir-7847,
hsa-mir-491, hsa-mir-1289-1, hsa-mir-8066, hsa-mir-6825, hsa-mir-4447, hsa-mir-3154, hsa-mir-6833, hsa-mir-1258, hsa-mir-3680-2, hsa-mir-92a-1, hsa-mir-4323, hsa-mir-4663, hsa-mir-6733, hsa-mir-15a, hsa-mir-1278, hsa-mir-7705, hsa-mir-6821, hsa-mir-1539, hsa-mir-545, hsa-mir-2277, hsa-mir-362, hsa-mir-324, hsa-mir-3133, hsa-mir-1302-4, hsa-mir-548as,
hsa-mir-3127, hsa-mir-744, hsa-mir-6762, hsa-mir-3192, hsa-mir-590, hsa-mir-4668, hsa-mir-7706, hsa-mir-3611, hsa-mir-4797, hsa-mir-4459, hsa-mir-3651, hsa-mir-548f-1, hsa-mir-6844, hsa-mir-4658, hsa-mir-1908, hsa-mir-4263, hsa-mir-3135a, hsa-mir-450b, hsa-mir-6895, hsa-mir-1302-11, hsa-mir-6853, hsa-mir-2110, hsa-mir-5695, hsa-mir-3655, hsa-mir-5585,
hsa-mir-3922, hsa-mir-942, hsa-mir-3179-1, hsa-mir-4482, hsa-mir-574, hsa-mir-5090, hsa-mir-449c, hsa-mir-3929, hsa-mir-5094, hsa-mir-600, hsa-mir-4804, hsa-mir-3615, hsa-mir-4782, hsa-mir-449b, hsa-mir-6729, hsa-mir-500b, hsa-mir-4700, hsa-mir-3618, hsa-mir-4676, hsa-mir-4798, hsa-mir-6817, hsa-mir-3121, hsa-mir-33a, hsa-mir-1288, hsa-mir-6511b-1,
hsa-mir-1248, hsa-mir-4707, hsa-mir-3939, hsa-mir-6734, hsa-mir-7856, hsa-mir-591, hsa-mir-1276, hsa-mir-6855, hsa-mir-609, hsa-let-7e, hsa-mir-6882, hsa-mir-4685, hsa-mir-6511a-1, hsa-mir-6803, hsa-mir-103a-1, hsa-mir-455, hsa-mir-588, hsa-mir-1273c, hsa-mir-6827, hsa-mir-6731, hsa-mir-223, hsa-mir-6881, hsa-mir-3157, hsa-mir-22, hsa-mir-6717,
hsa-mir-6728, hsa-mir-6503, hsa-mir-7854, hsa-mir-3199-2, hsa-mir-608, hsa-mir-640, hsa-mir-147b, hsa-mir-4274, hsa-mir-4749, hsa-mir-1266, hsa-mir-664b, hsa-mir-619, hsa-mir-1255b-2, hsa-mir-7107, hsa-mir-5194, hsa-mir-6847, hsa-mir-6766, hsa-mir-4762, hsa-mir-7976, hsa-mir-3115, hsa-mir-4312, hsa-mir-33b, hsa-mir-3620, hsa-mir-4787, hsa-mir-553,
hsa-mir-7843, hsa-mir-1292, hsa-mir-218-1, hsa-mir-5192, hsa-mir-4523, hsa-mir-4498, hsa-mir-3909, hsa-mir-532, hsa-mir-6802, hsa-mir-5584, hsa-mir-3198-2, hsa-mir-597, hsa-mir-6809, hsa-mir-4784, hsa-mir-6070, hsa-mir-7111, hsa-mir-567, hsa-mir-6816, hsa-mir-6849, hsa-mir-17, hsa-mir-6854, hsa-mir-16-1, hsa-mir-30e, hsa-mir-559, hsa-mir-30d,
hsa-mir-3138, hsa-mir-3936, hsa-mir-3654, hsa-mir-21, hsa-mir-4653, hsa-mir-6888, hsa-mir-4769, hsa-mir-30c-2, hsa-mir-937, hsa-mir-4673, hsa-mir-4698, hsa-mir-4499, hsa-mir-4726, hsa-mir-6767, hsa-mir-6748, hsa-mir-4690, hsa-mir-4424, hsa-mir-1204, hsa-mir-4688, hsa-mir-4422, hsa-mir-500a, hsa-mir-5001, hsa-mir-6736, hsa-mir-548ar, hsa-mir-6804,
hsa-mir-548b, hsa-mir-943, hsa-mir-6777, hsa-mir-876, hsa-mir-7855, hsa-mir-2278, hsa-mir-6740, hsa-mir-658, hsa-mir-6852, hsa-mir-613, hsa-mir-4738, hsa-mir-1200, hsa-mir-3181, hsa-mir-6508, hsa-mir-1343, hsa-mir-660, hsa-mir-4709, hsa-mir-7106, hsa-mir-4677, hsa-mir-6807, hsa-mir-7851, hsa-mir-6779, hsa-mir-5687, hsa-mir-342, hsa-mir-4515,
hsa-mir-1976, hsa-mir-554, hsa-mir-4775, hsa-mir-548e, hsa-mir-30b, hsa-mir-1294, hsa-mir-7150, hsa-mir-8064, hsa-mir-5581, hsa-mir-3653, hsa-mir-3160-1, hsa-mir-766, hsa-mir-4500, hsa-mir-605, hsa-mir-5682, hsa-mir-188, hsa-mir-107, hsa-mir-625, hsa-mir-4721, hsa-mir-4526, hsa-mir-4654, hsa-mir-1285-1, hsa-mir-6874, hsa-mir-5009, hsa-mir-6866,
hsa-mir-6868, hsa-mir-1229, hsa-mir-580, hsa-mir-548al, hsa-mir-6865, hsa-mir-5003, hsa-mir-569, hsa-mir-933, hsa-mir-632, hsa-mir-4519, hsa-mir-5000, hsa-let-7i, hsa-mir-6513, hsa-mir-6848, hsa-mir-5091, hsa-mir-3691, hsa-mir-548aq, hsa-mir-4765, hsa-mir-621, hsa-mir-6894, hsa-mir-4641, hsa-mir-1825, hsa-mir-502, hsa-mir-4315-2, hsa-mir-1287,
hsa-mir-6075, hsa-mir-378d-2, hsa-mir-6758, hsa-mir-1322, hsa-mir-6808, hsa-mir-3680-1, hsa-mir-3917, hsa-mir-150, hsa-mir-4651, hsa-mir-6801, hsa-mir-6794, hsa-mir-3177, hsa-mir-3605, hsa-mir-1914, hsa-mir-4423, hsa-mir-505, hsa-mir-6751, hsa-mir-3178, hsa-mir-29b-2, hsa-mir-4451, hsa-mir-99b, hsa-mir-450a-1, hsa-mir-4518, hsa-mir-186, hsa-mir-1244-1,
hsa-mir-503, hsa-mir-29c, hsa-mir-210, hsa-mir-550a-3, hsa-mir-4436b-2, hsa-mir-6867, hsa-mir-4764, hsa-mir-607, hsa-mir-4511, hsa-mir-6810, hsa-mir-6859-3, hsa-mir-19b-1, hsa-mir-4761, hsa-mir-6812, hsa-mir-32, hsa-mir-6861, hsa-mir-125a, hsa-mir-3165, hsa-mir-548a-3, hsa-mir-6084, hsa-mir-648, hsa-mir-1183, hsa-mir-634, hsa-mir-548ac, hsa-mir-1281,
hsa-mir-4449, hsa-mir-4306, hsa-mir-6889, hsa-mir-6504, hsa-mir-140, hsa-mir-3679, hsa-mir-4786, hsa-mir-3142, hsa-mir-6826, hsa-mir-30a, hsa-mir-641, hsa-mir-8057, hsa-mir-4438, hsa-mir-3151, hsa-mir-6806, hsa-mir-18a, hsa-mir-7161, hsa-mir-6502, hsa-mir-20a, hsa-mir-4315-1, hsa-mir-199b, hsa-mir-556, hsa-mir-4741, hsa-mir-3912, hsa-mir-6506,
hsa-mir-3162, hsa-mir-6738, hsa-mir-3656, hsa-mir-4639, hsa-mir-421, hsa-mir-6831, hsa-mir-581, hsa-mir-6739, hsa-mir-579, hsa-mir-148a, hsa-mir-6818, hsa-mir-378a, hsa-mir-921, hsa-mir-6079, hsa-mir-1253, hsa-mir-6859-1, hsa-let-7g, hsa-mir-6840, hsa-mir-765, hsa-mir-6776, hsa-mir-6781, hsa-mir-1273d, hsa-mir-3163, hsa-mir-624, hsa-mir-187,
hsa-mir-551b, hsa-mir-4512, hsa-mir-26b, hsa-mir-4633, hsa-mir-5706, hsa-mir-3139, hsa-mir-3140, hsa-mir-6869, hsa-mir-6878, hsa-mir-4452, hsa-mir-3120, hsa-mir-555, hsa-mir-5688, hsa-mir-374a, hsa-mir-484, hsa-mir-6124, hsa-mir-628, hsa-mir-548aa-2, hsa-mir-1254-1, hsa-mir-1306, hsa-mir-8086, hsa-mir-620, hsa-mir-1180, hsa-mir-3607, hsa-mir-3179-4,
hsa-mir-6862-2, hsa-mir-643, hsa-mir-6125, hsa-mir-548d-1, hsa-mir-378g, hsa-mir-3973, hsa-mir-4774, hsa-mir-215, hsa-mir-4727, hsa-mir-6780b, hsa-mir-6856, hsa-mir-6771, hsa-mir-450a-2, hsa-mir-8077, hsa-mir-3150a, hsa-mir-7844, hsa-mir-4725, hsa-mir-320a, hsa-mir-155, hsa-mir-6846, hsa-mir-583, hsa-mir-326, hsa-mir-4720, hsa-mir-4648, hsa-mir-6743,
hsa-mir-1302-5, hsa-mir-1291, hsa-mir-4799, hsa-mir-4756, hsa-mir-762, hsa-mir-6759, hsa-mir-550a-2, hsa-mir-6514, hsa-mir-647, hsa-mir-1296, hsa-mir-5089, hsa-mir-4503, hsa-mir-4292, hsa-mir-486-1, hsa-mir-5697, hsa-mir-548p, hsa-mir-340, hsa-mir-1203, hsa-mir-146a, hsa-mir-95, hsa-mir-5096, hsa-mir-6870, hsa-mir-6832, hsa-mir-128-1, hsa-mir-196b,
hsa-mir-612, hsa-mir-6516, hsa-mir-5006, hsa-mir-4470, hsa-mir-1244-4, hsa-mir-101-2, hsa-mir-6783, hsa-mir-30c-1, hsa-mir-4485, hsa-mir-548s, hsa-mir-6843, hsa-mir-4714, hsa-mir-424, hsa-mir-4667, hsa-mir-4669, hsa-mir-3684, hsa-mir-4644, hsa-mir-6749, hsa-mir-4480, hsa-mir-365b, hsa-mir-6864

Transcription factor: TRIM28 (tripartite motif containing 28)
